LINC00661
Homo sapiens, miEAA, NPInter mature

microRNAs (10):
- hsa-miR-30e-3p
- hsa-miR-4319
- hsa-miR-188-3p
- hsa-miR-125b-5p
- hsa-miR-30b-3p
- hsa-miR-200a-5p
- hsa-miR-30d-3p
- hsa-miR-6866-3p
- hsa-miR-141-3p
- hsa-miR-125a-3p
